# vesicle fusion

Organism: Dictyostelium discoideum
Source: Gene Ontology annotations
Aspect: biological process
Evidence codes: IBA biological aspect of ancestor; IDA direct assay; IMP mutant phenotype; ISS sequence or structural similarity

Fusion of the membrane of a transport vesicle with its target membrane.

Genes annotated directly (6):
- rtoA (hypothetical protein): acts upstream of or within, IMP PMID:10747962; IMP PMID:15679845
- syn7A (syntaxin 7): involved in, IDA PMID:10978342; IBA
- syn8A (syntaxin 8): involved in, IDA PMID:12175335
- vamp7A (longin domain-containing protein): involved in, IDA PMID:12175335; IBA; ISS PMID:10888671
- vamp7B (longin domain-containing protein): involved in, IBA; ISS PMID:12175335
- vti1A (v-SNARE family protein): involved in, IDA PMID:12175335; IBA

Genes annotated directly: involved in, IBA (17):
sybA, syn7B, DDB_G0268452, DDB_G0275765, syn16B, DDB_G0283831, DDB_G0285365, syn1B, sybB, syn1A, syn10, syn8B, syn16A, syn5, DDB_G0279731, DDB_G0283011, vti1B

Further genes annotated to more specific terms (22):
DDB_G0293712, rabL, ykt6, DDB_G0294571, rabN2, vps8, rab7B, DDB_G0275331, DDB_G0269942, rabK1, rabM, DDB_G0276227, pip5k3, prpf4B, vps41, cnrF, rabK3, sir2A, rabK2, rabN1, rab7A, yipf5

Identifier: GO:0006906
Parent terms: is a vesicle organization; is a organelle membrane fusion; part of vesicle-mediated transport
Child terms with annotated genes: endosomal vesicle fusion (2); vesicle fusion with Golgi apparatus (3); vesicle fusion with vacuole (1); multivesicular body-lysosome fusion (1); autophagosome-lysosome fusion (3); phagosome-lysosome fusion (13)
